Organism: Homo sapiens
Source: Rat Genome Database disease ontology annotations
Evidence codes: IAGP association of genotype and phenotype

Genes annotated directly (1):
- IL1RN (interleukin 1 receptor antagonist): severity, IAGP PMID:17005410

Disease: Chronic Anterior Uveitis
A course of anterior uveitis lasting more than a few months.
Identifier: DOID:9004960
Parent terms: is a anterior uveitis
